Organism: Homo sapiens
Source: Gene Ontology annotations
Aspect: biological process
Evidence codes: IEA electronic annotation; ISS sequence or structural similarity

Genes annotated directly (2):
- PID1 (phosphotyrosine interaction domain containing 1): involved in, IEA
- SPHK2 (sphingosine kinase 2): involved in, ISS; IEA

Further genes annotated to more specific terms (21):
- ADCY10 (adenylate cyclase 10)
- ANTKMT (adenine nucleotide translocase lysine methyltransferase)
- ATP5IF1 (ATP synthase inhibitory factor subunit 1)
- ATPSCKMT (ATP synthase c subunit lysine N-methyltransferase)
- DNAJC30 (DnaJ heat shock protein family (Hsp40) member C30)
- ENO1 (enolase 1)
- H19 (H19 imprinted maternally expressed transcript)
- HNF1A (HNF1 homeobox A)
- IL4 (interleukin 4)
- MAP2K1 (mitogen-activated protein kinase kinase 1)
- MIR675 (microRNA 675)
- NDUFC2 (NADH:ubiquinone oxidoreductase subunit C2)
- PARP1 (poly(ADP-ribose) polymerase 1)
- PINK1 (PTEN induced kinase 1)
- PPARA (peroxisome proliferator activated receptor alpha)
- PRKN (parkin RBR E3 ubiquitin protein ligase)
- STAT3 (signal transducer and activator of transcription 3)
- TAFAZZIN (tafazzin, phospholipid-lysophospholipid transacylase)
- TMSB4X (thymosin beta 4 X-linked)
- TREM2 (triggering receptor expressed on myeloid cells 2)
- VCP (valosin containing protein)

GO term: regulation of ATP biosynthetic process
Any process that modulates the frequency, rate or extent of ATP biosynthetic process.
Identifier: GO:2001169
Synonyms: regulation of ATP anabolism; regulation of ATP biosynthesis; regulation of ATP formation; regulation of ATP synthesis
Parent terms: is a regulation of purine nucleotide biosynthetic process; is a regulation of ATP metabolic process
Regulates: regulates ATP biosynthetic process
Child terms with annotated genes: regulation of mitochondrial ATP synthesis coupled proton transport (4); negative regulation of ATP biosynthetic process (5); positive regulation of ATP biosynthetic process (15)
